Organism: Homo sapiens
Source: Enrichr library PFOCR Pathways 2023
Set type: genes read from a pathway figure of a published paper
Resource: https://pfocr.wikipathways.org/

Genes (35):
ABCC6, ACACB, ADAM20, ADAM22, ADAM25, ADAM39, ADAMTS9, ADGRA1, ANGPT4, DACT2, DCN, DLG2, DQX1, ENTPD2, ERBB4, GRID1, HAPLN3, HIBCH, IKBKB, INSRR, IRAK1BP1, JUN, KIRREL3, N4BP2, NOMO1,
NOMO3, NRG3, NRG4, PHACTR1, SIRT3, STAT1, TJP1, TRIM40, ZFP385A, ZNF385A

Gene list: PMC6119347 F2
Study: PMC6119347
